VIPAS39 (Homo sapiens): relations recorded in curated interaction databases

VIPAS39 interacts with ANP32B (HPRD) [PMID 16189514]; ARL10 (BioGRID) [PMID 35844135]; ATG9A (BioGRID) [PMID 34369648]; CCDC22 (IntAct/BioGRID) [PMID 28514442, 29778605, 33961781]; CHMP3 (BioGRID) [PMID 33961781]; COLGALT2 (IntAct/BioGRID) [PMID 28514442, 33961781]; CUL3 (IntAct/BioGRID) [PMID 21145461]; FIS1 (BioGRID) [PMID 32877691]; HNF4A (BIND) [PMID 14988562]; KIF1B (IntAct/BioGRID) [PMID 28514442, 33961781]; LAMP1 (BioGRID) [PMID 34079125]; LAMTOR1 (BioGRID) [PMID 34079125]; LYG2 (IntAct/BioGRID) [PMID 28514442, 33961781]; MATN4 (IntAct/BioGRID) [PMID 28514442, 33961781]; MTMR7 (IntAct/BioGRID) [PMID 25659891, 27880917]; OGT (BioGRID) [PMID 32994395]; PIP (BioGRID) [PMID 33961781]; PLEKHA4 (BioGRID) [PMID 31091453]; PLOD3 (BioGRID) [PMID 33961781]; PRKD2 (BioGRID) [PMID 33961781]; PRKN (BioGRID) [PMID 35256949]; PTBP3 (IntAct) [PMID 22575643]; RAB11A (IntAct/BioGRID) [PMID 20190753, 34079125]; RAB4A (BioGRID) [PMID 34079125]; RAB7A (BioGRID) [PMID 34432599].
VIPAS39 interacts with RABIF (BioGRID) [PMID 33961781]; RFFL (BioGRID) [PMID 30659120]; RHOT2 (BioGRID) [PMID 32877691]; STX6 (BioGRID) [PMID 34079125]; STX7 (BioGRID) [PMID 34079125]; TFRC (BioGRID) [PMID 34709727]; TGOLN2 (IntAct/BioGRID) [PMID 29568061]; TRIM67 (BioGRID) [PMID 36215168]; VPS33A (IntAct/BioGRID) [PMID 19109425]; VPS33B (IntAct/BioGRID) [PMID 16189514, 19109425, 20190753, 22677173, 22939629, 23901104 and 8 more]; VPS39 (BioGRID) [PMID 22939629]; VPS41 (IntAct/BioGRID) [PMID 19109425]; WASF2 (BioGRID) [PMID 35271311]; YWHAB (IntAct/BioGRID) [PMID 24255178].
VIPAS39 is in a complex with VPS33B (IntAct/CORUM) [PMID 14681455, 23918659, 26463206, 27555442, 29778605].